microRNA set: Rbm39
Species: Mus musculus
Database: miEAA, miRTarBase mature

microRNAs (5):
- mmu-miR-324-3p
- mmu-miR-883b-3p
- mmu-miR-683
- mmu-miR-541-5p
- mmu-miR-883a-3p
